NAA80 (Homo sapiens): relations recorded in curated interaction databases

NAA80 interacts with ACTA2 (BioGRID) [PMID 33961781]; ACTB (BioGRID) [PMID 33961781]; ACTBL2 (BioGRID) [PMID 33961781]; ACTC1 (BioGRID) [PMID 33961781]; APP (BioGRID) [PMID 21832049]; BACH2 (BioGRID) [PMID 33961781]; EMG1 (IntAct/HPRD) [PMID 16169070]; PFN1 (BioGRID) [PMID 33961781]; PFN2 (IntAct/BioGRID) [PMID 28514442, 33961781]; PM20D2 (IntAct/BioGRID) [PMID 32296183]; PML (BioGRID) [PMID 34795231]; POTEKP (BioGRID) [PMID 33961781]; PPCDC (IntAct/BioGRID) [PMID 32296183]; STK16 (IntAct/BioGRID) [PMID 32296183].